Emp24 gp25L p24
Homo sapiens, Enrichr library Pfam InterPro Domains

Set type: genes whose proteins contain a domain or belong to a family
Resource: ftp://ftp.ebi.ac.uk/pub/databases/interpro/

Genes (15):
ACBD3, FYCO1, IPR000348, SEC14L2, SEC14L3, SEC14L4, TMED1, TMED2, TMED3, TMED4, TMED5, TMED6, TMED7, TMED8, TMED9
